regulation of multicellular organismal process
Xenopus tropicalis, Gene Ontology annotations

Any process that modulates the frequency, rate or extent of a multicellular organismal process, the processes pertinent to the function of a multicellular organism above the cellular level; includes the integrated processes of tissues and organs.

Identifier: GO:0051239
Parent terms: is a regulation of biological process
Regulates: regulates multicellular organismal process
Child terms with annotated genes: regulation of cytokine production (101); regulation of epithelial cell migration (3); regulation of lipoprotein particle clearance (1); regulation of ossification (10); regulation of tissue remodeling (7); regulation of multicellular organism growth (1); regulation of respiratory gaseous exchange (1); regulation of system process (73); regulation of organ growth (5); regulation of behavior (10); regulation of coagulation (18); regulation of cell activation (101); positive regulation of multicellular organismal process (190); negative regulation of multicellular organismal process (98); regulation of cold-induced thermogenesis (1); regulation of multicellular organismal development (178); regulation of stem cell population maintenance (4)
Aspect: biological process
Further genes annotated only to more specific terms: 466
Evidence codes: IEA electronic annotation

Genes annotated directly: acts upstream of or within, IEA (19):
- ccn3 (cellular communication network factor 3)
- ccn4 (cellular communication network factor 4)
- celsr2 (cadherin EGF LAG seven-pass G-type receptor 2)
- csk (C-terminal Src kinase)
- dicer1 (dicer 1, ribonuclease III)
- dusp10 (dual specificity phosphatase 10, gene 1)
- fat4 (FAT atypical cadherin 4)
- fgf3 (fibroblast growth factor 3)
- hgf (hepatocyte growth factor)
- itgb3 (integrin subunit beta 3)
- jag1 (jagged 1)
- mecp2 (methyl-CpG binding protein 2)
- mmp9 (matrix metallopeptidase 9 gene 1)
- mmp9.2 (matrix metallopeptidase 9 gene 2)
- robo1 (roundabout guidance receptor 1)
- robo2 (roundabout guidance receptor 2)
- robo3 (roundabout guidance receptor 3)
- sirt1 (sirtuin 1)
- smad2 (SMAD family member 2)
